Organism: Homo sapiens
Source: Probes & Drugs

Targets (4):
- AMPC: biochemical pActivity 4.55
- NPC1 (NPC intracellular cholesterol transporter 1): biochemical pActivity 5.45
- RAB9A (RAB9A, member RAS oncogene family): biochemical pActivity 5.8
- TRPV1 (transient receptor potential cation channel subfamily V member 1): cellular pActivity 4.7

Compound: ILEPCIMIDE
